cysteine-tRNA ligase activity
Candida tropicalis MYA-3404, Gene Ontology annotations

Catalysis of the reaction: ATP + L-cysteine + tRNA(Cys) = AMP + diphosphate + L-cysteinyl-tRNA(Cys).

Identifier: GO:0004817
Synonyms: cysteinyl-tRNA synthetase activity
Parent terms: is a aminoacyl-tRNA ligase activity
Aspect: molecular function
Evidence codes: IEA electronic annotation

Genes annotated directly (1):
- CTRG_03581 (cysteine--tRNA ligase): enables, IEA
